# combined oxidative phosphorylation defect type 21

Organism: Homo sapiens
Source: GenCC gene-disease validity submissions

Genes (1):
- TARS2 (threonyl-tRNA synthetase 2, mitochondrial): moderate (autosomal recessive, Ambry Genetics); strong (autosomal recessive, Labcorp Genetics (formerly Invitae)) PMID:24827421 PMID:26811336; supportive (autosomal recessive, Orphanet) PMID:24827421; strong (autosomal recessive, PanelApp Australia) PMID:24827421 PMID:26811336; 1 more

Identifier: MONDO:0014398
